neuroendocrine epithelia, urethra female
Homo sapiens, Human Reference Atlas ASCT+B tables

Located in: epithelium of female prostatic urethra
Organ: urethra female
References: DOI: 10.1002/path.5751

Gene markers (3):
CHGA GRP SCG2
